Organism: Homo sapiens
Source: miEAA, GO Annotations indirect mature

microRNAs (172):
hsa-miR-1183, hsa-miR-212-5p, hsa-miR-106a-5p, hsa-miR-1911-3p, hsa-miR-4436a, hsa-miR-544b, hsa-miR-4722-3p, hsa-miR-302b-5p, hsa-miR-8084, hsa-miR-4733-3p, hsa-miR-6747-3p, hsa-miR-548aq-3p, hsa-miR-520e-3p, hsa-miR-520g-3p, hsa-miR-26b-5p, hsa-miR-548j-3p, hsa-miR-519d-3p, hsa-miR-4638-5p, hsa-miR-302d-5p, hsa-miR-106a-3p, hsa-miR-302d-3p, hsa-miR-6072, hsa-miR-648, hsa-miR-4460, hsa-miR-548am-3p,
hsa-miR-219a-1-3p, hsa-miR-129-5p, hsa-miR-4668-5p, hsa-miR-98-5p, hsa-miR-328-3p, hsa-miR-1976, hsa-miR-548ar-3p, hsa-miR-595, hsa-miR-373-3p, hsa-miR-100-5p, hsa-miR-193a-3p, hsa-miR-148b-3p, hsa-miR-324-3p, hsa-miR-92a-3p, hsa-miR-4707-3p, hsa-miR-619-5p, hsa-miR-652-3p, hsa-miR-4485-5p, hsa-miR-4798-5p, hsa-miR-6891-3p, hsa-miR-526b-3p, hsa-miR-6881-3p, hsa-miR-4284, hsa-miR-101-5p, hsa-miR-3174,
hsa-miR-548aj-3p, hsa-miR-17-5p, hsa-miR-6878-3p, hsa-miR-4691-5p, hsa-miR-302e, hsa-miR-4645-5p, hsa-miR-3677-5p, hsa-miR-34a-5p, hsa-miR-6798-5p, hsa-miR-642a-3p, hsa-miR-557, hsa-let-7b-5p, hsa-miR-520a-3p, hsa-miR-891b, hsa-miR-7161-5p, hsa-miR-93-5p, hsa-miR-6868-3p, hsa-miR-642b-3p, hsa-miR-548e-3p, hsa-miR-302c-3p, hsa-miR-153-3p, hsa-miR-4793-5p, hsa-miR-302b-3p, hsa-miR-302a-3p, hsa-miR-21-5p,
hsa-miR-4744, hsa-miR-548f-3p, hsa-miR-6790-3p, hsa-miR-1200, hsa-miR-1237-3p, hsa-miR-6744-3p, hsa-miR-320a-3p, hsa-miR-548x-3p, hsa-miR-6829-3p, hsa-miR-6506-5p, hsa-miR-141-5p, hsa-miR-6821-3p, hsa-miR-4433b-3p, hsa-miR-1248, hsa-miR-4673, hsa-miR-520h, hsa-miR-450b-5p, hsa-miR-122-3p, hsa-miR-4252, hsa-miR-374c-3p, hsa-miR-372-3p, hsa-miR-6791-3p, hsa-miR-6778-3p, hsa-miR-150-5p, hsa-miR-22-3p,
hsa-miR-571, hsa-miR-548a-3p, hsa-miR-148a-3p, hsa-miR-4772-3p, hsa-miR-181b-5p, hsa-miR-1247-3p, hsa-miR-3152-3p, hsa-let-7g-5p, hsa-miR-1236-3p, hsa-miR-520c-3p, hsa-miR-4509, hsa-miR-4682, hsa-miR-205-5p, hsa-miR-18a-3p, hsa-miR-5193, hsa-miR-6749-3p, hsa-miR-6807-5p, hsa-miR-512-3p, hsa-miR-5089-5p, hsa-miR-335-5p, hsa-miR-1304-3p, hsa-miR-5196-3p, hsa-miR-4742-5p, hsa-miR-191-3p, hsa-miR-507,
hsa-miR-4731-5p, hsa-miR-5000-3p, hsa-miR-4275, hsa-miR-4727-3p, hsa-miR-6741-3p, hsa-miR-4699-3p, hsa-miR-4324, hsa-miR-520d-3p, hsa-miR-181d-5p, hsa-miR-660-3p, hsa-miR-548u, hsa-miR-4778-3p, hsa-miR-6753-5p, hsa-miR-548av-3p, hsa-miR-6792-3p, hsa-miR-142-3p, hsa-miR-3177-5p, hsa-miR-6809-5p, hsa-miR-548az-3p, hsa-miR-20a-5p, hsa-miR-6727-3p, hsa-miR-1307-3p, hsa-miR-877-3p, hsa-miR-3680-3p, hsa-miR-670-3p,
hsa-miR-20b-5p, hsa-miR-218-5p, hsa-miR-6870-3p, hsa-miR-1179, hsa-miR-548ae-3p, hsa-miR-1281, hsa-let-7e-5p, hsa-miR-520b-3p, hsa-miR-6890-3p, hsa-miR-186-3p, hsa-let-7g-3p, hsa-miR-200a-3p, hsa-miR-6515-3p, hsa-miR-452-3p, hsa-miR-4757-5p, hsa-miR-106b-5p, hsa-miR-193b-3p, hsa-let-7a-2-3p, hsa-miR-5589-5p, hsa-miR-1913, hsa-miR-548ah-3p, hsa-miR-4424

microRNA set: C-X-C chemokine binding (GO:0019958)
